Compound: MRE 2029F20
Species: Homo sapiens
Database: Probes & Drugs

Targets (4):
- ADORA2A (adenosine A2a receptor): antagonist; biochemical pActivity 6.0
- ADORA1 (adenosine A1 receptor): antagonist; biochemical pActivity 6.7; cellular pActivity 6.66
- ADORA3 (adenosine A3 receptor): antagonist; biochemical pActivity 6.0
- ADORA2B (adenosine A2b receptor): antagonist; biochemical pActivity 8.38; cellular pActivity 8.26
